Set: Human Oligo L2-6 OPALIN FTH1P3
Species: Homo sapiens
Database: Enrichr library Allen Brain Atlas 10x scRNA 2021
Set type: marker genes of a cell type
Resource: https://portal.brain-map.org/

Up-regulated or higher (81):
ABCA2, AMER2, ANK3, APBB2, APLP1, ATG4C, BAZ2B, CCP110, CDK18, CDK19, CLDND1, CNTN2, CPB2-AS1, CPQ, CREB5, CRYAB, CTNNA3, DDX17, DNAJC6, DUSP16, ERBIN, FMNL2, FNBP1, FRYL, FTH1,
FUT8, GLDN, GNAI1, GPM6B, GPRC5B, GSN, HHIP, HIPK2, IL1RAPL1, KIF13A, KIF13B, KNOP1, LAMP2, LPAR1, LURAP1L-AS1, MAP4K4, MAP7, MARCKSL1, MBP, MTMR10, MTUS1, MVB12B, NPC1, PDE8A, PHLPP1,
PICALM, PIP4K2A, PLD1, PLEKHH1, PPP2R2B, PRUNE2, PSEN1, PTMA, PXK, QDPR, RNF220, RYBP, SECISBP2L, SEPTIN7, SH3GL3, SIK3, SLAIN1, SLC44A1, SLC48A1, SMA4, SORT1, STMN4, TCF12, TF, TMEM144,
TMEM165, TRIM2, TTLL7, USP54, XIST, ZDHHC9

Down-regulated or lower (912):
CNTNAP2, SCFD1, FBXW7, CSNK2A1, PIK3C2A, MPRIP, SIK2, PHF3, CCNI, CDC27, EXOC6, SEPTIN2, EMSY, UBR2, ANAPC16, KRIT1, SRSF10, LRRC4C, AUH, CPSF6, LINC00882, MTF2, ZDHHC21, STOX2, ITSN2,
HMGN1, OGA, CREBBP, PAFAH1B1, MAST4, LOC102724580, GLS, SIPA1L1, ANKRD11, TMEM161B-DT, TANC2, PPP2R2C, CSDE1, CDK13, LUC7L3, CYRIB, BRAF, GTF2I, SRRM2, NCOA1, CCDC66, KIAA1328, HOOK3, CNOT2, RPAP2,
KPNA3, EPB41L3, ANKH, TRIM33, DYRK1A, SFPQ, MUM1, TTC14, NBAS, MKLN1, HERC4, URI1, RANBP2, FUT9, CSRNP3, LOC100506990, MTR, PRKAR2A, MT-CO3, NDUFS4, ARIH1, ACBD6, EXOC4, NCKAP1, HECTD1,
SMCHD1, SLMAP, DIPK1A, TNRC6B, TRIO, ST7L, TNIK, ASH1L, MEG3, ATXN10, YLPM1, TPP2, FIP1L1, AP1G1, EP300, SMYD3, ANKRD36B, RABGAP1, SLC25A36, NUTM2B-AS1, ACTR2, KLC1, DDX6, RBM26, ARB2A,
UBN2, CAMSAP2, CFDP1, ZNF138, HECTD4, AFF4, SYNE1, SYT1, HMG20A, TTC3, SARAF, ARHGAP32, TPT1-AS1, RFX3, JARID2, RAB3GAP2, RNR2, ZRANB2, RALGAPB, KIAA0319L, BTAF1, MRTFA, HCG17, RPL15, UBE2K,
BLTP1, AAK1, ZNF37A, ARL15, ANKAR, KIF5C, PHC3, PREPL, FYN, ARID5B, CLEC16A, NRXN1, RSF1, PIAS2, MTDH, REPS2, MYCBP2, RNF146, SCFD2, HNRNPA3, STX7, USP24, TERF2IP, DYNC1H1, KDM2A,
SRSF11, ARID4A, NCOR1, MAPK1, CAPZA1, DDX3X, ABCA5, KLHL42, EIF3E, LOC100506023, TUBA1B, PDS5B, CPEB4, MOSMO, PDS5A, CPEB3, SLC25A27, ANKRD17, ELP4, AP2B1, NUP58, DYM, THADA, HNRNPM, RAD50,
UBR1, TBC1D15, REV1, BEX3, OCIAD1, ACACA, MTMR3, MSI2, ADK, ATP6V0B, GRIA2, AKAP9, RNPC3, NAV2, CHD1, NBEAL1, KHDRBS2, PSPC1, PRKDC, FNBP4, PPP1R12A, ARMC8, VPS50, NT5C2, SNX13,
ZFC3H1, NSD1, SPIDR, ZNF148, TMEM245, PPP2R5E, TUBE1, AGFG1, PTPRS, PPP3R1, UGGT2, CHORDC1, CDH8, ANKRD13C, ENAH, BTRC, SREK1, RBM39, ELP2, EIF4A2, RANBP9, JAZF1, PPP2R5C, XRCC5, MEF2A,
CMSS1, ASCC3, VPS13C, RNMT, TAF15, GOLM2, LOC102724782, CDC42, AHI1, PTEN, EPB41L1, FARS2, UBQLN1, MBD5, ZFR, ZNF37BP, SPIN1, OXR1, MICU1, PSMA3-AS1, GRIA4, UNC79, DMXL1, TTC7B, HNRNPH3,
YPEL3, MACROD2, CEP290, PIAS1, TNKS2, CENPC, ARHGEF7, ARNT2, MNAT1, ASXL1, DPP6, SKIC3, ESRRG, TOP1, NUCKS1, DENND6A, INSR, ACAP2, SPTBN1, ZNF655, FOXJ3, FAM135A, GNAS, BRD10, SOBP,
CCNT2, MCPH1, ZNF292, BABAM2, TMCC1, MDN1, KMT2E, RLF, FBXL17, EPC2, PKN2, ANKRD36C, MYO9A, UBE2H, RASA2, ZNF248, SPCS2, POU2F1, MFN1, AFG2A, YEATS2, TRAPPC8, TRAPPC9, CLTC, TUT4,
TBCK, PTPRE, SCAF8, MDM2, GOLGA4, FER, MT-CO2, FOXN3, FAM66A, NEDD4L, XRN2, GIGYF2, USP14, TNRC6A, RUFY2, SH3PXD2A, RPRD2, KLHL3, HSD17B12, C2CD5, PCMTD1, ZMYM4, TAOK1, NR3C2, FAM120A,
ADNP, NTRK2, CBFA2T2, RNF115, MICU3, VAMP2, LRRTM4, PHKB, USP15, SCAPER, PUM2, EPC1, VPS8, AMBRA1, MEMO1, FBXL4, DNM1L, TBL1XR1, CKB, PRRC2C, LARP1, PIBF1, HIVEP3, MPDZ, NFAT5,
EYA3, TMEM41B, ERC1, SKP1, ZNF782, ANKS1A, RGL1, YME1L1, TFCP2, RAB11FIP4, MORF4L2, NSL1, ZNF207, CAMK2D, ACSL4, HSP90AB1, NDUFA10, LARGE1, MTMR7, KPNA1, CSPP1, SRSF5, MPHOSPH8, CSMD1, THOC1,
FAAH2, LOC105376066, CHCHD3, LSM14A, HNRNPC, SMAD4, ATP2C1, FNDC3A, NAV3, MDGA2, CDKAL1, SRGAP3, MT-CO1, RBFOX2, APC, TRA2B, HACE1, PIKFYVE, NRF1, VPS13D, STAU2, ZFAND3, BIRC6, DTNB, RABGEF1,
SMC5, ELAVL3, PDE4D, SYT11, CCSER2, CREB1, RFX7, HEATR5B, HNRNPD, SESN1, LRRC7, TOP2B, ZBTB38, RPS6KC1, WDR70, XRN1, TSC22D2, IMMP2L, CHD2, NFATC3, LYST, HELZ, LRBA, NKTR, SUZ12P1,
PDCD4, NAP1L1, MAP1B, NBPF1, ATRN, RCN2, SLC30A9, MT-ATP6, PHF14, SERINC3, APOO, SEC62, IDS, HIVEP2, EHBP1, FBXW11, CAMTA1, KCNH1, TNPO1, VPS13B, ADAM22, PCGF5, NDFIP1, LRRC8B, OSBPL8,
BPTF, HUWE1, BICD1, GBF1, LRRTM3, FAM222B, CCDC91, ACSL3, KAT6B, KIAA0232, APBA2, MICAL3, ZNF33A, RABEP1, MATR3, ACIN1, XPO7, ERCC6L2, NPEPPS, WAC, NEMF, MAPK10, MCF2L, KANSL1, FUS,
NIPBL, ETNK1, WDPCP, TNRC6C, EWSR1, SLC25A46, TRIM9, CPLANE1, PHF21A, PPP1CB, ZNF483, USP9X, SNX14, INO80D, SNRNP70, MED13, OGT, EEA1, NBEA, CHIC1, TRPM7, MT-CYB, MICU2, SH3YL1, TRIM44,
OLA1, RAB7A, ATP2B1, PSIP1, COMMD1, RUFY3, PAN3, PLEKHM3, HDAC8, YWHAE, NUMB, TMOD2, ANKRD36, HERC3, SENP6, PRKN, ATAD2B, PCF11, SPEN, RNF38, BDP1, HERC1, DOP1A, GARNL3, WDR7,
ITFG1, UHRF2, KAZN, RB1, MAP3K13, DNAJB6, UBE3C, METTL15, SLC26A3, LOC100133091, RAB6A, RAB28, FCHSD2, PTPRJ, TTLL5, SEC24B, ASTN2, AGO3, RYR2, ATXN2, PTPN4, NF1, UMAD1, TASOR2, RBM25,
VTI1A, CWC27, VWA8, TMEM117, NRDC, SP3, GPI, PSMD1, ZSWIM5, NME7, TTC28-AS1, UBE2D3, PCNX1, LENG8, GSK3B, TSC22D1, STRN3, PHTF2, KPNA4, CSNK1A1, LONP2, LRPPRC, RALGAPA2, SNAP25, PCCA,
KCNIP4, RASA1, SLC6A1, MAP2K5, RAB2A, PCBP1-AS1, MAP2K4, PRKCB, RBFOX1, SCG5, ZMYND8, GLG1, GNB1, REEP5, TCERG1, ATP6V0A1, EXOC2, PIK3C3, GPATCH8, CEP85L, SPPL3, FOXO3, PTPN11, ARL8B, MIGA1,
GOLGB1, SMAP1, HMBOX1, RB1CC1, RBM5, PIK3CB, ARMH3, PER3, SOS2, EHMT1, ZNF407, TAB2, CDH2, RABGAP1L, DRC8, ARFGEF1, LINC00632, HIPK3, COG5, R3HDM1, PJA2, ZNF780B, AKAP11, OPA1, PBX1,
MORF4L1, SERINC1, CDK8, ITM2B, SELENOT, ATOSA, UPF3A, KTN1, PSAP, SBF2, EVI5, UBE3A, ATP9A, CNOT4, TNKS, RAB3GAP1, FTO, CEP350, MGST3, REV3L, NEGR1, CEP170, ZCCHC7, XPO1, GPR137C,
SUZ12, LOC101927451, DHX9, RPTOR, SETD2, YWHAZ, NAALAD2, SMARCA2, VPS54, RBM6, INTS10, HLCS, RELCH, PLD3, DTNA, SUMF1, RALGPS1, ATP9B, RCOR3, LMBRD1, MTX2, WDR33, NIN, SUPT3H, ZNF254,
LINC00342, SRSF7, TRAF3IP2-AS1, PIK3CA, RPL28, PPHLN1, TAF1, RNF170, MLLT10, PRKCE, PDE7A, LRRC8C, CALM1, TIA1, TBC1D22A, VEZT, MSH3, HERC2, MAPT, CRBN, MLLT3, GCFC2, MT-ND4, CCNL1, NPIPB4,
OSBP2, TAOK3, SMG1, PHF20L1, BTBD9, FAM168A, KMT5B, VAPA, ARPP21, UBA3, SON, CUL1, ATP2A2, BRWD1, CHD6, FRS2, ASAP1, PPIG, CHM, BCLAF1, SGIP1, NSF, COA1, JMJD1C, SELENOF,
RPRD1A, CLOCK, RPS15, FBXL20, YTHDC2, AFDN, RNGTT, KCNAB1, SACS, RHOT1, RCAN2, CLCN3, ZC3H12B, ABI2, TBC1D32, SETD5, IBTK, MARCHF6, DENND4C, ATR, DCAF10, DDX5, TMEM181, USP25, PAPOLA,
TTC28, FBXO11, FAM228B, GATAD2B, SYT14, DNAJB14, PCM1, R3HDM2, ATG2B, NOVA1, KMT2A, LOC100507291, TRPC1, USP33, CASD1, LOC101928451, GABARAPL2, SND1, FTX, RPS6KA2, STAG1, LOC105377866, DENND4A, NEK1, CANX,
TLK1, PTPRA, ATL1, LOC642776, KIF21A, SPRED1, SSBP2, HNRNPH1, COG6, SEC31A, MAPK8, JAKMIP2, BBIP1, CHD9, GPATCH2L, RAPGEF2, DYNC1I1, DYNC1I2, MARK3, KIF5B, CLASP1, LOC102723390, LARP4B, ATG7, CSMD3,
FAM185A, ZMYND11, PBRM1, RAB1A, TTC17, SLC23A2, CLCN4, PRPF40A, CEP192, PHACTR1, RTN1, ZHX3, XPO4, NCOA2, FXR1, ZDHHC17, USP48, DENND5B, FUBP1, REPS1, ARMCX4, SAMD4A, BICRAL, COP1, MAN1A2,
MAP4K3, SMARCAD1, MAPK14, AGPS, LRRC37A3, AIG1, UBA6, BCKDHB, DENND1A, IQSEC1, ULK2, XPA, SCLT1, ATF2, NDUFB8, ZNF438, DZIP3, DDHD1, SENP7, NUP214, TMEM106B, TTBK2, PUM1, WDR26, MED13L,
ZRANB1, APBA1, KIF3A, DCUN1D4, CAPN7, MARCHF7, PRKCA, ATRX, PPP1R9A, CERT1, LINC00486, CUL3, GALK2, CSTPP1, CUL5, PI4KA, RC3H1, HDAC9, CNNM2, AVL9, DGKI, TM9SF3, PPP3CA, UBR5, PPA2,
IGF1R, CTNNA2, PPP6R3, DNAAF9, LINGO1, STXBP5, USP34, UBXN4, SERPINI1, PNISR, SHPRH, SEL1L, PIGU, TMEM131, MIB1, FAM13B, PRNP, TFDP2, RPL11, PCMT1, U2SURP, UBR3, RBM33, MAPKAP1, NSD3,
BEX4, VPS41, CCAR1, PRKAR1A, TAX1BP1, SPIRE1, BMERB1, ALG13, SOS1, KATNBL1, CD47, ARHGAP5
